Organism: Homo sapiens
Source: Enrichr library DepMap CRISPR GeneDependency CellLines 2023
Set type: genes whose CRISPR knockout reduces the fitness of a cancer cell line
Resource: https://depmap.org/

Genes (336):
CHD8, MRPS2, GLRX5, ADGRA3, SSR2, POLE3, DUSP8, TUBB4B, FAM110D, HNRNPR, FRMPD2, VTI1B, CXCL2, SCAF1, RAB10, SLC33A1, KIFC1, FKBP4, TRIP13, GPI, CCDC43, XRCC1, ABHD17A, RSPH9, INTS14,
EEFSEC, LIG1, PTGES3, PRKRIP1, CTTN, ADSS2, MRPS27, C1QTNF4, RPP25L, DCTN1, MAPK1, IP6K3, DMRTC2, CTC1, OST4, MRPS25, SFR1, CITED4, THEM4, RASA4, APC, RER1, PSMG1, C9orf78, OR1D5,
ZFX, TWF2, ITGB1, FAM50A, MRPS28, FANCD2, OR6C6, SOX10, SLC25A38, ADAT3, PC, PSG2, RHPN1, CHKA, RAF1, PDPR, DDX19A, TKT, RAB7A, PABIR1, DDRGK1, MT2A, NWD1, SLC25A41, BCL9,
TFAP4, AP3S1, CRTC2, RHOBTB3, UBE2H, IL36G, PALB2, SLC3A2, EGFR, MRPL23, PMM2, BRAT1, SOS1, ALG10B, SLC38A2, SNX32, MRPS6, ICE2, LILRB2, SIRT7, IPPK, ATP23, IDH3A, EARS2, STX4,
YAP1, SPACA3, STIP1, UBIAD1, GCN1, ENHO, ARL10, KCNC4, KLF16, ATXN2, LYSMD1, MTA2, PKN2, KAT2A, MARCHF9, NOTCH2, CLK2, GPATCH1, PRCC, HAPSTR1, TRAF2, MRPS7, SP1, UMPS, MIP,
TXNRD1, HNRNPA1L2, UGCG, HSF1, TAF1D, MRPL58, RRAD, KLHL25, OR4C46, ADAM33, H3-4, STAT2, DERL2, DLG5, PDCL, AKR7A3, COX6C, ZFP36L2, ACACA, RAC3, H2AC7, ZFP36L1, AGAP9, MRPL44, RFWD3,
UBE2G2, SEPHS2, RRAGC, KIF22, AMY2A, SHC1, FSCN1, CHTF8, ZBTB12, AOC3, DDN, LIAS, PARP1, YIPF5, SHOC2, TNPO1, SNX6, DHX30, TSC1, JUNB, KLF5, PPT2, KRTAP12-4, SELENOH, STT3A,
EPCAM, H2AC8, EAF1, MRPL11, PNKP, USP18, VEZT, LST1, OR10T2, CHTF18, COG6, UFM1, PTCD1, COASY, CRK, NOA1, MPHOSPH8, VOPP1, CDH5, EXOC7, CDK6, CSK, CTDNEP1, SLX9, LEMD3,
KASH5, TRIP6, NAMPT, WDR73, FANCG, FANCE, DDX1, EIF5B, METTL17, CAD, MAFG, KRTAP9-6, TM2D2, RPRD2, PLA2G6, OR1E2, BLM, CYB5R1, PTDSS1, TEX44, CCDC87, DROSHA, GON4L, COX18, CIMAP3,
FOSL1, APRT, ARID1A, UFC1, NDUFAF4, TWF1, FANCF, IKBKB, HSBP1, FAAP24, DLST, RELA, CIAO2A, TEKT4, IREB2, ATP13A1, NDUFB11, OR2B2, ARF1, MARK2, DRAP1, RILPL1, RHBDF1, WDR48, DNAJB6,
PRRC2A, IKBKG, EFR3A, MRPL16, CA5A, ARHGEF7, BRCA1, HNRNPA1, TSEN34, NXT1, RNF31, MLX, COX6B1, WNK4, ACTR3C, FAM25A, MRPL47, WARS2, PRDM10, NR2C2AP, C1orf122, XRCC2, TRIT1, PGP, SLC39A10,
TSFM, DNLZ, EPHA5, ILK, SLC7A5, ATF1, FGFBP3, CDC25A, COA5, MCMBP, EIF3K, BAP1, RPIA, MED10, ZNF692, SPMAP1, TM2D3, BARD1, IBA57, CDK5RAP3, TEFM, MRPS18C, PNPLA7, TRIM61, RRP36,
RANBP3, PMVK, FANCM, DIDO1, CDC25B, LRRC37A2, POLR2M, PDCL3, NPB, RCC1L, NCOA4, SNX18, MARCHF5, TLN1, BIRC2, TUBD1, OR2C3, UXS1, SUCLA2, GAB1, RIT1, BRCA2, ASCL4, SLC16A5, CASC3,
GAGE12H, MRPL50, UBE2S, SLC2A1, TIPRL, ELOF1, NDUFA8, LENG8, MIPEP, TTC7A, NIPBL

Gene list: SUM-149PT
